BluR iModulon
Escherichia coli K-12 MG1655, iModulonDB, dataset precise815

Regulator: BluR
Category: Extracellular Structures
Overlap with the known regulon: precision 80%, recall 100%
Method: independent component analysis of an RNA expression compendium
Expression variance explained: 0.31%

Member genes:
- ycgZ (b1164): putative two-component system connector protein YcgZ [Function unknown]
- ymgA (b1165): putative two-component system connector protein YmgA [Function unknown]
- ariR (b1166): regulator of acid resistance, influenced by indole [Transcription]
- ymgC (b1167): protein YmgC
- pdeG (b1168): putative c-di-GMP phosphodiesterase PdeG [Signal transduction mechanisms]
